# Cancer of mouth

Organism: Homo sapiens
Source: Enrichr library PheWeb 2019
Set type: genes mapped to variants associated with a trait
Resource: http://pheweb.sph.umich.edu/

Genes (31):
ARGLU1, ATP11C, CC2D2B, CDC14B, CDCA7, CSMD1, DNAH7, DYSF, HABP4, HIVEP2, KIF4B, LRRC74A, MIR3667HG, NALF1, OR10W1, PDE10A, PIEZO2, PLEK, RP11-248J23.7, RP11-690P14.4, RTTN, SEMA6B, SLC35D2, SLC71A3P, SNRNP48,
TRPM3, UNC5D, USP9X, UST, ZNF367, ZNF782
